Disease: agammaglobulinemia 8B
Species: Rattus norvegicus
Database: Rat Genome Database disease ontology annotations
Description: An agammaglobulinemia that is characterized by onset of recurrent infections in early childhood and that has material basis in homozygous loss-of-function mutation in the TCF3 gene on chromosome 19p13.
Identifier: DOID:0081143
Synonyms: agammaglobulinemia 8B, autosomal recessive; agammaglobulinemia, autosomal recessive, due to TCF3 defect; AGM8B
Parent terms: is a autosomal recessive disease; is a Agammaglobulinemia 8
Evidence codes: ISO sequence orthology

Genes annotated directly (1):
- Tcf3 (transcription factor 3): ISO from OMIM; ISO from ClinVar PMID:25741868
